transposable element silencing by piRNA-mediated DNA methylation
Gallus gallus, Gene Ontology annotations

A transposable element silencing mechanism mediated by Piwi-associated RNA (piRNA)-directed DNA methylation. This results in a heterochromatin assembly, a chromatin conformation that is refractory to transcription.

Identifier: GO:0141196
Synonyms: transposable element silencing by piRNA-directed DNA methylation
Parent terms: is a transposable element silencing by heterochromatin formation; is a gene silencing by piRNA-directed DNA methylation
Aspect: biological process
Evidence codes: IEA electronic annotation

Genes annotated directly: involved in, IEA (6):
DNMT3A, FKBP6, MAEL, TDRD1, TDRD5, TDRD9
